Organism: Mus musculus
Source: miEAA, miRTarBase mature

microRNAs (2):
- mmu-miR-34b-5p
- mmu-miR-425-5p

microRNA set: Idh3b
